Disease: Mammary Ductal Carcinoma
Species: Homo sapiens
Database: DisGeNET, all sources
UMLS: C0021367
Class: Neoplastic Process

Score 0.3 or more (11):
ATF4 BAG1 CDH1 CLDN4 ERBB2 SMAD4 SERPINB5 PTGER1 PTGS2 SOD2 NHERF1

Score below 0.1, mostly text-mined (5):
- ESR1 (estrogen receptor 1)
- NR5A2 (nuclear receptor subfamily 5 group A member 2)
- LMNA (lamin A/C)
- TP53 (tumor protein p53)
- UBR5 (ubiquitin protein ligase E3 component n-recognin 5)
